Leukemia, Pre-B-Cell
Homo sapiens, Harmonizome dataset HuGE Navigator Gene-Phenotype Associations

Set type: phenotype
Association: gene-phenotype associations by automated GWAS curation
Measurement: genetic association by text-mining

Genes (9):
CDKN1A, CDKN1B, CDKN2A, CDKN2B, CYP2E1, GSTM1, GSTT1, MPO, NQO1
